Organism: Mus musculus
Source: miEAA, GO Annotations indirect mature

microRNAs (34):
mmu-miR-329-3p, mmu-miR-1955-5p, mmu-miR-760-3p, mmu-miR-3085-3p, mmu-miR-10a-5p, mmu-miR-3082-5p, mmu-miR-3102-3p, mmu-miR-3090-3p, mmu-miR-362-3p, mmu-miR-149-5p, mmu-miR-30e-5p, mmu-miR-466i-3p, mmu-miR-181a-5p, mmu-miR-5113, mmu-miR-24-3p, mmu-miR-10b-5p, mmu-miR-139-5p, mmu-miR-339-5p, mmu-miR-129-2-3p, mmu-miR-3071-5p, mmu-miR-582-3p, mmu-miR-343, mmu-miR-384-3p, mmu-miR-706, mmu-miR-127-3p,
mmu-miR-3064-5p, mmu-miR-34b-5p, mmu-miR-3473c, mmu-miR-665-3p, mmu-miR-129-1-3p, mmu-miR-1896, mmu-miR-1930-5p, mmu-miR-5119, mmu-miR-717

microRNA set: erythrocyte homeostasis (GO:0034101)
